CAT tailing
Macaca mulatta, Gene Ontology annotations

The C-terminal elongation of 60S-anchored stalled nascent polypeptide chains with untemplated alanine and threonine tails (CAT tails). CAT tails participate in the recognition of stalled nascent chains by the ribosome quality control system.

Identifier: GO:0140708
Parent terms: is a cytoplasmic translational elongation; part of rescue of stalled cytosolic ribosome; part of ribosome-associated ubiquitin-dependent protein catabolic process
Aspect: biological process
Evidence codes: IEA electronic annotation

Genes annotated directly (1):
- NEMF (nuclear export mediator factor): involved in, IEA
